protein localization to centriolar satellite
Macaca mulatta, Gene Ontology annotations

A process in which a protein is transported to, or maintained in, a location within a centriolar satellite.

Identifier: GO:0120329
Synonyms: protein localisation to centriolar satellite
Parent terms: is a protein localization to centrosome
Aspect: biological process
Evidence codes: IEA electronic annotation

Genes annotated directly (1):
- LRRC45 (leucine rich repeat containing 45): involved in, IEA
